Organism: Candida dubliniensis CD36
Source: Gene Ontology annotations
Aspect: molecular function
Evidence codes: IEA electronic annotation

Genes annotated directly (2):
- CD36_10590 (uncharacterized protein): enables, IEA
- OYE32 (Oye32p): enables, IEA

GO term: NADPH dehydrogenase activity
Catalysis of the reaction: NADPH + H+ + acceptor = NADP+ + reduced acceptor.
Identifier: GO:0003959
Parent terms: is a oxidoreductase activity, acting on NAD(P)H
